# Vanadates

Organism: Homo sapiens
Source: Harmonizome dataset CTD Gene-Chemical Interactions
Set type: chemical
Association: gene-chemical associations by manual literature curation
Measurement: association by literature curation

Genes (90):
- G6PC1 (glucose-6-phosphatase catalytic subunit 1)
- PLAU (plasminogen activator, urokinase)
- PRKCZ (protein kinase C zeta)
- VEGFA (vascular endothelial growth factor A)
- CA1 (carbonic anhydrase 1)
- CDC25A (cell division cycle 25A)
- CASP3 (caspase 3)
- RCAN1 (regulator of calcineurin 1)
- PTPN1 (protein tyrosine phosphatase non-receptor type 1)
- BRAF (B-Raf proto-oncogene, serine/threonine kinase)
- CA4 (carbonic anhydrase 4)
- PTEN (phosphatase and tensin homolog)
- EPOR (erythropoietin receptor)
- ABCB1 (ATP binding cassette subfamily B member 1)
- IVL (involucrin)
- CA9 (carbonic anhydrase 9)
- CD79B (CD79b molecule)
- MAPK14 (mitogen-activated protein kinase 14)
- IRS4 (insulin receptor substrate 4)
- CDKN1A (cyclin dependent kinase inhibitor 1A)
- SRC (SRC proto-oncogene, non-receptor tyrosine kinase)
- HGF (hepatocyte growth factor)
- INSR (insulin receptor)
- E2F1 (E2F transcription factor 1)
- ABCB11 (ATP binding cassette subfamily B member 11)
- CA2 (carbonic anhydrase 2)
- PDPK1 (3-phosphoinositide dependent protein kinase 1)
- MET (MET proto-oncogene, receptor tyrosine kinase)
- CCNE1 (cyclin E1)
- CXCL2 (C-X-C motif chemokine ligand 2)
- MMP9 (matrix metallopeptidase 9)
- RB1 (RB transcriptional corepressor 1)
- ESR1 (estrogen receptor 1)
- GPD1 (glycerol-3-phosphate dehydrogenase 1)
- NFKB1 (nuclear factor kappa B subunit 1)
- ORM1 (orosomucoid 1)
- ABCC1 (ATP binding cassette subfamily C member 1 (ABCC1 blood group))
- EGF (epidermal growth factor)
- ABCG5 (ATP binding cassette subfamily G member 5)
- PGP (phosphoglycolate phosphatase)
- SOD1 (superoxide dismutase 1)
- PLD1 (phospholipase D1)
- MAPK3 (mitogen-activated protein kinase 3)
- GCK (glucokinase)
- PRKAA1 (protein kinase AMP-activated catalytic subunit alpha 1)
- GATA1 (GATA binding protein 1)
- STAT3 (signal transducer and activator of transcription 3)
- MAP2K1 (mitogen-activated protein kinase kinase 1)
- HRAS (HRas proto-oncogene, GTPase)
- FGF2 (fibroblast growth factor 2)
- IRS2 (insulin receptor substrate 2)
- AKT1 (AKT serine/threonine kinase 1)
- CCNA2 (cyclin A2)
- PRKCA (protein kinase C alpha)
- PGR (progesterone receptor)
- CAT (catalase)
- RELA (RELA proto-oncogene, NF-kB subunit)
- CDKN1B (cyclin dependent kinase inhibitor 1B)
- MAPK1 (mitogen-activated protein kinase 1)
- MMP2 (matrix metallopeptidase 2)
- ABCG8 (ATP binding cassette subfamily G member 8)
- LYN (LYN proto-oncogene, Src family tyrosine kinase)
- PPARG (peroxisome proliferator activated receptor gamma)
- MCL1 (MCL1 apoptosis regulator, BCL2 family member)
- PTK2 (protein tyrosine kinase 2)
- HK2 (hexokinase 2)
- ENPP7 (ectonucleotide pyrophosphatase/phosphodiesterase 7)
- FOSL1 (FOS like 1, AP-1 transcription factor subunit)
- KLF10 (KLF transcription factor 10)
- CDC25C (cell division cycle 25C)
- PRL (prolactin)
- FGFR4 (fibroblast growth factor receptor 4)
- TF (transferrin)
- FBP1 (fructose-bisphosphatase 1)
- SHC1 (SHC adaptor protein 1)
- CSN2 (casein beta)
- DUSP23 (dual specificity phosphatase 23)
- LEP (leptin)
- ILF3 (interleukin enhancer binding factor 3)
- CA5A (carbonic anhydrase 5A)
- CD79A (CD79a molecule)
- G6PC2 (glucose-6-phosphatase catalytic subunit 2)
- NCK2 (NCK adaptor protein 2)
- CASP8 (caspase 8)
- ACACA (acetyl-CoA carboxylase alpha)
- SLC2A5 (solute carrier family 2 member 5)
- TG (thyroglobulin)
- HIF1A (hypoxia inducible factor 1 subunit alpha)
- ATP8B1 (ATPase phospholipid transporting 8B1)
- ALK (ALK receptor tyrosine kinase)

Link: http://ctdbase.org/detail.go?type=chem&acc=D014638
